BL8107 (AHDC1)
Homo sapiens, Harmonizome dataset NURSA Protein Complexes

Set type: protein complex
Association: protein-protein complex associations by identification of protein in complex recovered using IP-MS
Measurement: protein complex by immuno-precipitation followed by mass spectrometry

Genes (396):
ACOT8, ACTB, ACTC1, ACTL6A, AFF4, AHSA1, ALDOA, ALYREF, ANLN, ANXA1, ANXA2, API5, ARCN1, ARHGEF2, ARL1, ATG3, ATP6V1D, ATP8A2, BAIAP2L1, BBX, BRIX1, BUB3, BZW1, C4B, CALML5,
CALU, CAND1, CCT3, CCT4, CCT6A, CCT7, CCT8, CDC42EP4, CDC6, CHERP, CKAP5, CLASP1, CLASP2, CLTCL1, CNOT1, CNOT11, CNOT2, CNOT3, CNOT7, CNOT9, COPA, COPZ1, COQ8A, CSE1L, CSTA,
CTNND1, DAB2, DCD, DDB1, DDIT4, DDX17, DDX21, DDX31, DDX39A, DDX3X, DDX3Y, DDX42, DDX5, DDX50, DDX52, DHX15, DHX9, DIAPH3, DKC1, DLST, DMAP1, DNAJA1, DNM1L, DNM2, DNMBP,
DSG1, DSP, ECT2, EEF1A1, EEF1A2, EEF1D, EEF1G, EEF2, EFTUD2, EIF3F, EIF3G, EIF3K, EIF4A1, EIF4A2, EIF4A3, EIF4G1, ELAVL1, ELL2, ELOA, ENO1, EPB41L2, EPHA4, EPRS1, ETS2, EXOSC10,
EXOSC6, EXOSC7, EXOSC9, FANCI, FASN, FASTKD4, FBXO3, FEN1, FHL3, FIP1L1, FLYWCH2, FUBP1, GAPDH, GAPVD1, GAR1, GATAD2A, GATAD2B, GCN1, GLYR1, GNL3L, GTF2I, GTF3C2, GTF3C3, GTF3C4, GTF3C5,
H1-1, H1-3, HCFC1, HDAC1, HELLS, HLTF, HNRNPA1, HNRNPAB, HNRNPC, HNRNPF, HNRNPH2, HNRNPK, HNRNPL, HNRNPM, HNRNPR, HNRNPU, HNRNPUL2, HRNR, HSP90AA1, HSP90AB1, HSP90B1, HSPA1B, HSPA1L, HSPA5, HSPA6,
HSPA8, HSPA9, HSPB1, HSPD1, IARS1, ILF2, INF2, INTS1, INTS2, INTS3, INTS4, INTS5, INTS6, INTS6L, INTS7, IPO5, IQGAP1, KHDRBS1, KIF11, KIF14, KIF23, KPNA6, KPNB1, LACRT, LARS1,
LAS1L, LCN1, LDHA, LDHB, LDLRAP1, LMNA, LMNB1, LYAR, LYZ, MAD1L1, MAGED2, MAP2K2, MAP2K7, MARS1, MATR3, MDH2, MED17, MED20, MKI67, MOB1A, MRPS9, MTA1, MTA2, MYBBP1A, MYH9,
NACA, NAT10, NCAPD3, NDRG1, NELFA, NELFB, NELFCD, NHP2, NIBAN2, NOLC1, NOM1, NOP56, NOP58, NOP9, NPM1, NR2F6, NUCLEOLIN, NUDC, NUMA1, NUP107, NUP153, NUP160, NUP43, NUP85, NUP98,
ORC4, ORC5, OSBPL3, P4HA1, PABPC1, PARP1, PATL1, PBRM1, PCBP1, PCBP2, PDCD11, PDCD6IP, PDIA6, PDXDC1, PGK1, PHF8, PHGDH, PIP, PKM, PKP3, PNO1, PNPT1, POLDIP3, POLR1A, POLR1B,
POLR1C, POLR1E, POLR1G, PPP1CB, PPP1CC, PPP2CA, PRDX1, PRDX2, PRDX6, PRPF19, PRPF8, PSME3, PTBP1, PTBP3, PUF60, PUM1, PWP2, QKI, QSER1, RAB1B, RAB7A, RACGAP1, RANGAP1, RBBP4, RBM14,
RBM15, RBM25, RBM28, RBM39, RBMXL1, RCOR1, REPS2, RFC1, RFC2, RFC3, RFC4, RFC5, RFX5, RIC8A, RIF1, RIN1, RPL10, RPL10A, RPL11, RPL13, RPL13A, RPL15, RPL18, RPL19, RPL21,
RPL3, RPL4, RPL6, RPL7, RPL7A, RPL8, RPLP0, RPS2, RPS27A, RPS3A, RPS4X, RPS4Y1, RPS5, RPS6, RPS7, RPS8, RPS9, RRM2, RRN3, RRP12, RSL1D1, RUVBL2, RXRB, S100A7, S100A7A,
S100A9, SCAF11, SCAF4, SCAF8, SCYL2, SEC14L2, SEPTIN7, SEPTIN9, SET, SF3B1, SFPQ, SIN3A, SLTM, SLX4, SMARCA1, SMARCA4, SMARCB1, SMARCD1, SMC1A, SMC3, STAT3, SYDE1, TAF15, TAF6, TARDBP,
TBC1D9B, TBL3, TCOF1, TCP1, TKT, TNPO1, TNPO2, TOP1, TOP1MT, TOP2A, TOP2B, TPI1, TRIM28, TRIP13, TTN, TUBA1B, TUBA3E, TUBA4A, TUBB, TUBB4B, U2AF1, U2AF2, UBE2S, UBE2Z, USO1,
VIM, VIRMA, VPS50, VPS52, VPS53, WDR3, WDR36, WDR5, WTAP, XPO1, XRCC6, YBX1, YKT6, YRDC, YWHAE, YWHAG, YWHAZ, ZBTB33, ZC3H13, ZFHX4, ZMYND8
